GO term: protein import into peroxisome matrix, receptor recycling
Species: Macaca mulatta
Database: Gene Ontology annotations
Description: The process in which peroxisome targeting sequence receptors dissociates from cargo proteins and are returned to the cytosol.
Identifier: GO:0016562
Synonyms: peroxisome matrix protein import, receptor recycling; protein transport into peroxisome matrix, receptor recycling; receptor recycling during peroxisome matrix protein import; receptor recycling during protein import into peroxisome matrix; receptor recycling during protein transport into peroxisome matrix
Parent terms: is a receptor recycling; part of protein import into peroxisome matrix
Aspect: biological process
Evidence codes: IEA electronic annotation

Genes annotated directly: involved in, IEA (7):
- PEX1 (peroxisomal biogenesis factor 1)
- PEX10 (peroxisomal biogenesis factor 10)
- PEX12 (peroxisomal biogenesis factor 12)
- PEX2 (peroxisomal biogenesis factor 2)
- PEX5 (peroxisomal biogenesis factor 5)
- PEX6 (peroxisomal biogenesis factor 6)
- USP9X (ubiquitin specific peptidase 9 X-linked)
